Organism: Homo sapiens
Source: Harmonizome dataset ChEA Transcription Factor Targets
Set type: transcription factor
Association: target gene-transcription factor associations from low-throughput or high-throughput transcription factor functional studies
Measurement: association by data aggregation

Genes (18):
ADAM21, CASQ1, CBR1, CCL4, CSF2RB, HPSE2, HTR1B, IL2RA, ITGA9, LAPTM5, LGALS13, LSM7, MMP27, OR1A1, PTPRE, SELE, TAC3, VEGFA

Set: BP1
Blood pressure QTL 1.  (NCBI Entrez Gene Database, 474256)
Link: http://www.ncbi.nlm.nih.gov/gene/474256
